Organism: Danio rerio
Source: Gene Ontology annotations
Aspect: molecular function
Evidence codes: ISS sequence or structural similarity

Genes annotated directly (2):
- slc25a1a (solute carrier family 25 member 1a): enables, ISS
- slc25a1b (slc25a1 solute carrier family 25 member 1b): enables, ISS

GO term: citrate:succinate antiporter activity
Enables the transfer of a solute or solutes from one side of a membrane to the other according to the reaction: citrate(out) + succinate(in) = citrate(in) + succinate(out).
Identifier: GO:0015515
Parent terms: is a succinate transmembrane transporter activity; is a antiporter activity; is a citrate secondary active transmembrane transporter activity
